Rela (Rela proto-oncogene, NFKB subunit) (part 7 of 7)
Mus musculus, UniBind robust binding sites

Method: ChIP-seq peaks with a well-placed motif match, within 1000 bases of a transcription start site; from most of the collection's experiments

Genes with a site, most supported first, continued:
Gm45692, Cldn23, Trmt9b, AI429214, Gm45360, Gm15356, ENSMUSG00000110594, ENSMUSG00000110514, Gm25661, Comp, Hsh2d, Med26, Tmem38a, Smim7, ENSMUSG00000074235, Anapc10, Abce1, Gm37352, ENSMUSG00000062704, Gm45774, Adgrg5, Gm45887, B3gnt9, Ripor1, Gm45752,
Pdpr, Necab2, Kcng4, Crispld2, ENSMUSG00000080549, Foxf1, ENSMUSG00000098560, Gm45833, ENSMUSG00000074052, Trappc2l, Galns, 4930567H12Rik, Irf2bp2, Gm10720, Casp12, Mmp8, Smco4, ENSMUSG00000110915, Zfp599, Gm39307, Eepd1, St14, Gm31408, Gm22060, Gm38346,
Gm27240, Or8g53, Gm47219, Gm48565, Grik4, Mcam, ENSMUSG00000097617, Gm47255, ENSMUSG00000110972, Gm20612, Fxyd6, Bace1, Apoa1, Gm47544, Nnmt, Tex12, Gm47828, Dnaja4, Skic8, Gm47237, Rpp25, Gm5122, Calml4, Snx22, Lipc,
Aldh1a2, Gm38111, ENSMUSG00000096559, Gm38192, Gm47818, Ddx43, ENSMUSG00000090724, Gm39384, Gm37805, Gm50488, Amotl2, Inhca, Pcbp4, Gm28959, Dock3, ENSMUSG00000092963, Dag1, Qrich1, Impdh2, Setd2, Gm42470, Cmtm8, ENSMUSG00000098127, Gm4668, Gm45897,
Acaa1b, ENSMUSG00000111720, Trak1, Vipr1, Ccdc13, Pomgnt2, ENSMUSG00000111873, 9530059O14Rik, Lars2, Ccr5, Kcnd1, Psmb7-ps2, Gm14493, ENSMUSG00000093217, Rp2, ENSMUSG00000080942, Stk26, Mbnl3, A630012P03Rik, Mir505, Plxna3, Gspt2, Phka1, Xist, ENSMUSG00000099287,
Nexmif, Brwd3, Hmgn5, Cenpi, Mir7093, Tsr2, Txlng, ENSMUSG00000104948, ENSMUSG00000099179, Gm15818, Prex2, Gm38223, Gm29649, Gdap1, Gm10222, Gm28439, Gm28437, Gm28438, Cfc1, Fer1l5, Zap70, Slc9a2, Dalir, ENSMUSG00000094497, Gm29610,
Gulp1, Gm28055, Pgap1, ENSMUSG00000087022, Aox4, Ica1l, ENSMUSG00000103822, ENSMUSG00000085965, Gm37198, ENSMUSG00000102549, Ctla4, ENSMUSG00000080800, Icos, Gm37121, Akr1cl, Map2, Gm28497, Gm37930, Fn1, Mreg, Tmem169, Pecr, Gm38106, Cnppd1, Retreg2,
Gm50472, Ptprn, Slc4a3, Epha4, Gm28386, Gm28995, Wdfy1, Gm37262, Gm36999, Gm28942, Gm37738, Gm15433, Gm16092, Gm7592, Gm55258, Sag, ENSMUSG00000103996, ENSMUSG00000095942, Ugt1a9, Kif1a, Mterf4, Gm28535, Gm37250, Panct2, ENSMUSG00000089169,
Gm29461, Gm37566, ENSMUSG00000103348, ENSMUSG00000083582, Rab3gap1, Gm25549, ENSMUSG00000089256, Nucks1, Klhdc8a, Pik3c2b, Plekha6, Lax1, Optc, Gm1627, Gm8618, Syt2, Gm26642, ENSMUSG00000054412, Gm24086, ENSMUSG00000103953, Gm25609, Gm22727, Gm37124, Lhx9, Gm34816,
Cfhr1, Gm22966, Prg4, Gm37671, ENSMUSG00000102095, 1700025G04Rik, Gm28960, Gm29529, BC034090, ENSMUSG00000102837, Gm37802, ENSMUSG00000087093, 4930562F07Rik, ENSMUSG00000102852, Gm24988, Gm37052, ENSMUSG00000102817, Gm19057, ENSMUSG00000089353, Gm37119, F5, Atp1b1, 1700029M03Rik, ENSMUSG00000103242, ENSMUSG00000084093,
ENSMUSG00000104194, Gm4954, Fam78b, Rxrg, Hsd17b7, 3110045C21Rik, ENSMUSG00000099119, Apoa2, Kcnj10, Or10j5, Or10j3b, Zbtb18, ENSMUSG00000096474, Sccpdh, Stum, ENSMUSG00000081214, Gm37177, ENSMUSG00000090533, 1700056E22Rik, ENSMUSG00000089363, ENSMUSG00000103964, ENSMUSG00000088461, 1700034H15Rik, Lamb3, 4930567K20Rik,
Gm48697, Plagl1, Gm47710, Gm47768, Gm47769, ENSMUSG00000110770, Gm48545, Gm33619, ENSMUSG00000037535, ENSMUSG00000111953, ENSMUSG00000044268, Gm26581, ENSMUSG00000097053, Snora33, ENSMUSG00000080486, Taar1, Ccn2, Gm40617, Gm48864, Ptprk, Gm47693, Frk, ENSMUSG00000111620, Gm47867, Gm18671,
Mettl24, ENSMUSG00000111293, ENSMUSG00000111377, ENSMUSG00000098642, Gm47917, LOC100504180, ENSMUSG00000094824, Gm17455, Adamts14, ENSMUSG00000112058, Neurog3, Rufy2, ENSMUSG00000112267, Ank3, ENSMUSG00000112729, 1700113B09Rik, C730027H18Rik, Rab36, Ggt5, ENSMUSG00000055872, Gstt1, Gm5134, ENSMUSG00000112224, ENSMUSG00000099247, Shc2,
Cnn2, Apc2, Pcsk4, Reep6, Gm15124, Gm15123, ENSMUSG00000104429, Tmprss9, Atcay, Gm16105, S1pr4, Tle2, Gm15917, Gm8188, Gm5425, ENSMUSG00000111478, Abtb3, ENSMUSG00000111609, Ascl4, Gm49358, Nr1h4, Gm31592, Gm18391, Gm48880, Gm47667,
Gm47671, ENSMUSG00000117008, Gm37631, ENSMUSG00000055108, Gm48884, Alx1, Gm47999, ENSMUSG00000088553, ENSMUSG00000111968, Gm5176, Gm28592, Gm19005, Kcnmb4os2, ENSMUSG00000112242, ENSMUSG00000112458, Gm37505, Gm10741, Srgap1, Gm48875, ENSMUSG00000112417, Gm36208, Gm30539, Tsfm, Os9, Coxfa4l2,
Ackr5, Atp5f1b, Gm52965, Apof, Mir6915, Gm26876, ENSMUSG00000081208, Sfi1, Gal3st1, Sec14l4, Mtfp1, Mtmr3, Nefh, Pgam2, Ccdc201, Gm11998, Gm12042, ENSMUSG00000082576, Gm20456, ENSMUSG00000088010, Usp34, Gm12066, Mir6372, Gm38061, Nsg2,
Snrnp25, Fgf18, ENSMUSG00000099902, Nudcd2, Hmmr, ENSMUSG00000084307, Adra1b, Garin3, Snord96a, Trim7, Cdk2ap1rt, 9930111J21Rik1, ENSMUSG00000084153, ENSMUSG00000092894, Gfpt2, Mrnip, Gm39822, ENSMUSG00000086395, Tcf7, Il4, Il13, ENSMUSG00000082271, ENSMUSG00000082380, Gm12223, ENSMUSG00000065806,
Gjc2, Snap47, Jmjd4, ENSMUSG00000108457, Gm12714, ENSMUSG00000081578, Aldh3a1, Slc5a10, Gm10428, Mfsd6l, Pfas, Alox12b, Tmem88, Tmem102, Slc2a4, Pelp1, Gp1ba, Trpv3, Or1e23, Rps12-ps19, Slc6a4, Coro6, Taok1, Sarm1, D11Bhm181e,
Ccl11, Nle1, Unc45bos, Snord7, ENSMUSG00000083932, Gm11429, ENSMUSG00000085235, Hnf1b, Lhx1, Mir21a, Gm22387, Trim37, Gm11491, Ppm1e, Gm11489, Or4d2b, Elobl, Dgkeos, Hlf, Cox11, Stxbp4, Ankrd40cl, Itga3, Tac4, B4galnt2,
ENSMUSG00000098425, Copz2, Mir152, Npepps, Epop, Stac2, Krtap4-25, P3h4, Cavin1, Tubg2, G6pc1, ENSMUSG00000086347, Cd300lg, Rprml, Gm11661, Cyb561, Gm9910, Cd79b, Prr29, ENSMUSG00000088400, ENSMUSG00000093133, Mir3064, ENSMUSG00000085245, Axin2, Gm11674,
Sox9, ENSMUSG00000087259, 4732490B19Rik, Sstr2, Gm11699, ENSMUSG00000085072, Myo15b, Galk1, St6galnac1, Gm11745, ENSMUSG00000054418, Gm11724, ENSMUSG00000085434, Gm11737, ENSMUSG00000085548, Card14, Gm11762, Reno1, Pde6g, Pcyt2, Dcxr, Ccdc57, Rab40b, Gm12589, Gm48001,
Adcy3, Fam228a, Gm48633, Hs1bp3, BC106175, Kcns3, Rpl21-ps2, Nbas, Mir6387, Greb1, Gm19196, Rrm2, Sntg2, Gpr22, Gm47937, Gm19056, Gm18622, Hdac9, ENSMUSG00000105488, Gm18442, ENSMUSG00000112795, Gm15902, Gm47431, Gm2436, Srp54b,
Rpl18a-ps1, Pnn, Nemf, ENSMUSG00000099250, Gm6316, Gm48747, Gm48847, Frmd6, ENSMUSG00000113900, ENSMUSG00000114028, Gm48823, ENSMUSG00000087700, ENSMUSG00000112096, AI463170, Ccdc196, Ccdc177, Acot1, Acot4, ENSMUSG00000113475, Syndig1l, Angel1, ENSMUSG00000088403, Ism2, ENSMUSG00000086689, Gm47132,
Gm48147, ENSMUSG00000112999, Gm48771, Gpr68, Gm45777, Serpina10, Serpina1e, Serpina5, Serpina3a, Serpina3c, Serpina3k, Serpina3m, D430019H16Rik, Gm16084, Gm2800, Ccdc85c, Slc25a29, Mir345, Ppp1r13b, Btbd6, Gm37944, ENSMUSG00000076646, Gm37838, ENSMUSG00000104422, Ighv1-67,
Ighv1-77, Vipr2, ENSMUSG00000093765, Dync2i1, Akr1c14, Gm9973, Gm47450, Gm46401, Pitrm1, ENSMUSG00000076030, Gm48890, Gm48889, Gm47826, ENSMUSG00000088609, Gm47405, Gm30239, AW209491, Gm48444, ENSMUSG00000087872, Gm5628, Stard3nl, Gm42683, Gpr141b, Pgbd1, ENSMUSG00000085788,
H2bc22, H2ac22, ENSMUSG00000106281, Pom121l2, Gm11333, Trim38, Gm11341, Gm22358, 4930519D14Rik, ENSMUSG00000084175, Foxc1, Serpinb1-ps1, Serpinb1b, ENSMUSG00000097931, Gm6129, Gm48629, Gm40910, ENSMUSG00000100022, Gm47734, Tfap2a, Gm26877, Phactr1, ENSMUSG00000112983, Rnf182, ENSMUSG00000062282,
Gm47523, Iars1, Nxnl2, Gadd45g, Diras2, Drd1, Gm16248, Fgfr4, F12, Gm10782, Lect2, Slc28a3, Zfp808, ENSMUSG00000113257, Gm47587, Mir3074-1, Mir24-1, Gm47424, Zfp367, Gm47513, Gm49230, Gm7065, F630042J09Rik, Tppp, Gm15912,
Cep72, ENSMUSG00000090004, ENSMUSG00000113015, Gm19095, Gm3926, ENSMUSG00000114366, Gm48639, Nr2f1, Gm48566, Lysmd3, Gm37641, Spz1, Jmy, AW495222, ENSMUSG00000114056, ENSMUSG00000114425, Gm47577, ENSMUSG00000114348, Arhgef28, ENSMUSG00000089488, Serf1, ENSMUSG00000097022, Gm18413, Gm37830, Gm47533,
Gm19010, ENSMUSG00000104214, Gm6211, ENSMUSG00000084860, Htr1a, ENSMUSG00000114475, ENSMUSG00000114534, Mir582, Gm15324, Gm15322, Gm48879, Mir449a, Mir449b, Snx18, Gm18945, Gm36161, Gm20769, Dnase1l3, Acox2, Gm48857, Gm48859, Gm19018, Gm8517, ENSMUSG00000114419, Gm21738,
Gm48395, Zcchc24, Cacna2d3, Stimate, ENSMUSG00000077797, Gm24916, Nt5dc2, Stab1, Nisch, ENSMUSG00000089241, ENSMUSG00000057606, Gm17110, Ldb3, 4930596D02Rik, ENSMUSG00000072616, Gm17940, Mbl1, Gm3327, Gm49180, ENSMUSG00000115209, Gm49124, Mir378c, Gm49134, Gm35166, ENSMUSG00000115790,
Gm48936, Or11h4b, Rnase2b, Ang2, Rnase2a, Or5au1, Or10g3, Trav1, Traj39, Traj38, Traj37, Traj36, Traj34, Traj33, Traj26, Traj25, Traj24, Traj23, Traj22, Traj21, Traj20, Traj19, Traj16, Traj15, Traj11,
Slc7a8, Jph4, Gm23596, Emc9, Cideb, Sdr39u1, Cma2, ENSMUSG00000114820, Rcbtb1, C1qtnf9, Ebpl, Gm23629, Fzd3, Gm48433, Clu, ENSMUSG00000114396, Pebp4, Lgi3, Hr, Gm49131, ENSMUSG00000115637, Gm48942, Dach1, ENSMUSG00000115512, ENSMUSG00000115762,
4930449E01Rik, Gm48971, Gm49033, Hs6st3, Gm49031, Gm54621, C6, Capsl, Agxt2, ENSMUSG00000115355, Gm48996, Gm31458, Cox6c, Gm34150, Gm16291, Gm49524, Gm19303, Sack1a, Gm7691, Sqle, Gm2682, 4930402D18Rik, Gm49498, Gm20740, Hhla1,
Gm27153, Dnaaf11, ENSMUSG00000116294, Col22a1, Them6, ENSMUSG00000100287, Gm28117, Ly6l, Zfp41, ENSMUSG00000099034, Rhpn1, Gm9568, ENSMUSG00000115332, Eppk1, Mir1942, ENSMUSG00000088128, Mir3079, Scrt1, Apol7c, Tmprss6, Lgals2, Mir6955, ENSMUSG00000116287, ENSMUSG00000106626, Gm16575,
Syngr1, LOC139637971, Pmm1, Tnfrsf13c, Cenpm, Gm49419, Cyp2d9, ENSMUSG00000099086, Cyp2d38-ps, Arfgap3, Gm22890, Rtl6, Gm49470, Gm30564, Tmem117, Gm49172, 4833422M21Rik, Gm41392, Rpap3, Or8s2, Drc2, Ddn, Rhebl1, C1ql4, Gm49485,
Aqp5, Racgap1, Gm49474, Slc4a8, Gm16031, Gm49426, ENSMUSG00000105682, Spryd3, Npff, ENSMUSG00000102297, ENSMUSG00000095834, Gm15885, 2310015D24Rik, ENSMUSG00000087951, Kng2, Gm26447, Gm24616, Snora81, ENSMUSG00000104599, Gm46545, Mir28a, A230028O05Rik, Cldn1, Atp13a4, Gm32679,
9030404E10Rik, Hes1, ENSMUSG00000116570, Gm49695, Gm536, Gm49705, Hmgb1-ps6, n-R5s33, 1700119H24Rik, 1600019K03Rik, ENSMUSG00000062279, Csta2, Ildr1, 4930565N06Rik, Fstl1, Gpr156, Igsf11, Tigit, Gramd1c, Sidt1, Cd200, Cd96, Trat1, Retnla, Gm6931,
Bbx, ENSMUSG00000116999, Gm37458, St3gal6, Ftdc1, Olfr184-ps1, ENSMUSG00000064467, Rbm11, Gm45029, Usp25, ENSMUSG00000093988, Gm26153, Gm32624, ENSMUSG00000087354, ENSMUSG00000116782, Tmem50b, 1810053B23Rik, 1700029J03Rik, Gm49961, ENSMUSG00000116947, Gm15340, Gm49907, ENSMUSG00000088269, Tmprss2, Gm49798,
Tiam2, ENSMUSG00000116691, Zdhhc14, ENSMUSG00000068120, Gm26595, Serac1, Gtf2h5, Tmem181a, Dynlt1c, Ccr6, Gpr31c, Tcte2, Gm49936, 4933401D09Rik, Gm49784, Fpr1, Casp16, Gm7912, Bicdl2, Gm53023, Prss41, Prss21, Abca17, ENSMUSG00000095396, Caskin1,
Npw, Igfals, Lmf1, Ccdc78, Rab11fip3, Gm26724, Tead3, Bnip5, ENSMUSG00000103207, ENSMUSG00000089622, Pde9a, ENSMUSG00000013562, Gm50000, Hsf2bp, Rrp1b, Pglyrp2, Marchf2, Gm50333, Ager, Cyp21a1, Mir6972, C2, Gm20547, Ddah2, Ly6g5b,
ENSMUSG00000093516, Gm52987, 2310061I04Rik, Gm16279, ENSMUSG00000073405, BC023719, ENSMUSG00000092366, H2-T5, Gm20478, Gm20447, ENSMUSG00000092265, Gm20545, Gm25973, Trim15, Trim31, Mog, Or2h2c, Or12d2, Or2h15, Crisp1, ENSMUSG00000117011, Bicral, Tbcc, Apobec2, ENSMUSG00000103753,
Gm19197, Sult1c2, Sult1c2-ps1, Gm18648, Mpnd, Lonp1, Crb3, Gm17228, ENSMUSG00000093051, Gm25344, ENSMUSG00000117229, Twsg1, Gm49881, Gm26957, ENSMUSG00000071040, ENSMUSG00000117509, Gm24492, 2010106C02Rik, Gm15978, Kcnk12, Ston1, Fshr, ENSMUSG00000117433, Gm10556, Mkx,
ENSMUSG00000117356, Gm7527, Gm18764, Cables1, ENSMUSG00000097440, Gm16072, Gm15328, Mir187, Lims2, Gfra3, ENSMUSG00000088059, Mir1949, Slc23a1, ENSMUSG00000100320, ENSMUSG00000118358, C330008A17Rik, Pfdn1, ENSMUSG00000085172, Pcdhga1, Gm37118, Pcdhgb7, BC037039, Gnpda1, Sh3rf2, Dpysl3,
Kcnn2, ENSMUSG00000118074, Ccdc112, ENSMUSG00000046487, ENSMUSG00000118116, ENSMUSG00000117780, Gm49972, ENSMUSG00000093158, Gm49975, Gm27026, Gm41724, Prdm6, 4933434P08Rik, Gm23270, BC023105, Slc6a7, Cdx1, Gm25834, Bvht, Afap1l1, Sh3tc2, Htr4, Gm22567, Gm50246, Zfp532,
Lman1, Gm50153, Gm9926, Gm50167, Mc5r, ENSMUSG00000110211, Rab27b, Gm32548, Zbtb7c, Setbp1, Gm50178, Sall3, Gm50350, 2210420H20Rik, Gm50356, Tshz1, Gm48683, Gm16312, Gstp1, Tmem134, Syt12, Bbs1, Gm54420, Cnih2, Fam89b,
ENSMUSG00000098543, Mir6989, Gm15967, Slc22a8, Ms4a18, Ms4a1, ENSMUSG00000067555, Oosp3, Or10v9, Or4d6, Or5b98, Gm50348, Gnaq, Gna14, Rfk, Pcsk5, ENSMUSG00000053279, Gm3443, Tmem252, ENSMUSG00000092617, Slc1a1, Gm9895, Lipk, Ankrd22, ENSMUSG00000076300,
Ch25h, Gm26902, Ifit3, ENSMUSG00000087783, Ppp1r3c, ENSMUSG00000089397, Plce1, Ccnj, Ankrd2, 4933411K16Rik, ENSMUSG00000089377, Nkx2-3, ENSMUSG00000118236, Gm24400, Scd3, Gm50323, Elovl3, Ina, 1700001K23Rik, Gm36339, Habp2, Gfra1, Gm6020, Bend7, ENSMUSG00000085716,
Gm13221, Gm36932, ENSMUSG00000102196, Gm13293, Nebl, H2al2a, Gm13329, Sapcd2, Phpt1, Egfl7, Mir126a, Mir126b, Brd3os, Rxra, Gm22675, Mir6998, Gm13442, Prrc2b, Pomt1, ENSMUSG00000086216, Dnm1, Cfap157, Rpl12, ENSMUSG00000081421, Ttll11,
ENSMUSG00000081496, ENSMUSG00000085141, Lhx2, ENSMUSG00000082508, ENSMUSG00000098320, Gm13478, Gm25338, ENSMUSG00000082114, Gm13488, Rnd3, Cacnb4, Fmnl2, Acvr1c, Rpl10a-ps4, ENSMUSG00000088340, Fap, Scn1a, ENSMUSG00000085386, Gm37747, Klhl41, Ubr3, Gorasp2, Gm13746, Ola1, Sp9,
Chrna1os, Lnpk, ENSMUSG00000087205, Haglr, Gm13670, Osbpl6, Gm13943, Gm14466, Ppp1r1c, Gm13674, ENSMUSG00000083284, Tfpi, Serping1, Slc43a1, Rtn4rl2, Olfr1007-ps1, Gm49332, Or5m12, Or4c3d, Ckap5, F2, ENSMUSG00000075036, Mdk, Prdm11, Trp53i11,
Gm13889, ENSMUSG00000083495, ENSMUSG00000076234, Gm13875, Gm13876, Fbxo3, 4931422A03Rik, Cd59a, Tcp11l1, Pin1rt1, Depdc7, Or4k45, Gm13940, Gm13966, Gm13981, ENSMUSG00000093368, Pak6, Chst14, Spint1, Gm14018, Golm2, Gm14019, Sord, ENSMUSG00000081219, Slc28a2b,
Sema6d, ENSMUSG00000086416, ENSMUSG00000089480, Hdc, Nphp1, ENSMUSG00000074804, Ddrgk1, Gm39938, Prnp, Prn, Prokr2, ENSMUSG00000083879, ENSMUSG00000085640, Zfp442, Gm14145, Tmem74b, Gm27343, Defb26, ENSMUSG00000089684, Defb25, ENSMUSG00000093306, Zfp341, ENSMUSG00000097602, Gm14214, Ncoa6,
Ggt7, Rpl21-ps9, ENSMUSG00000088637, Ghrh, Platr27, D630003M21Rik, Sack1d, 0610039K10Rik, Semg1, Wfdc2, Wfdc10, Wfdc9, ENSMUSG00000088226, Gm14437, Eya2, Gm11462, ENSMUSG00000089145, Atp9a, Gm25214, ENSMUSG00000086348, AY702102, Tfap2c, Zbp1, Pmepa1, Pmepa1os,
ENSMUSG00000082641, Gm14418, Phactr3, Eef1a2, C230057A21Rik, 4930539M17Rik, Pag1, Gm37421, ENSMUSG00000096211, Mir7007, ENSMUSG00000102369, Mir7008, Gm38025, Il2, Il21, Gm43822, Fgf2, Gm12564, Gm42751, Pcdh10, 2610316D01Rik, ENSMUSG00000077420, Gm38034, Gm30292, Rfxap,
Gm42608, Mab21l1, Gm43098, Erich6, Gpr171, Sucnr1, Gm38326, Vmn2r3, ENSMUSG00000103620, Ptx3, ENSMUSG00000102677, Gm35584, Spmip2, Fga, Glt28d2, Gm37240, ENSMUSG00000106508, Lrba, Dclk2, Cd1d2, Pear1, Sh2d2a, Ttc24, Rit1, Gon4l,
Pklr, Jtb, Gm16048, S100a2, Them4, Rorc, Gm38411, ENSMUSG00000084058, Sema6c, Cers2, ENSMUSG00000093424, Adamtsl4, Ecm1, Sv2a, H3c14, ENSMUSG00000105385, Bcl9, Hmgcs2, Cd101, ENSMUSG00000083546, Gm12490, Gm43149, Gm43387, Gm29560, 4930564D02Rik,
Gm43848, Gm43329, Gm43330, Gm4540, Gstm5, 4933431E20Rik, Gstm7, ENSMUSG00000089664, Gm43099, Cfap276, Elapor1, Gm13865, Olfm3, ENSMUSG00000105729, ENSMUSG00000084674, Gm42928, Neurog2, Pitx2, Gm42663, ENSMUSG00000104579, ENSMUSG00000083610, 1700030L20Rik, Gm43088, Adh6-ps1, Gm43725,
ENSMUSG00000105396, Gm32693, Gm33651, Gm43616, Gm43446, ENSMUSG00000106361, Clca2, Gm10287, Gipc2, ENSMUSG00000097293, ENSMUSG00000105023, 5730460C07Rik, Gm11797, Tox, Trp53inp1, ENSMUSG00000080663, Triqk, Slc26a7, Necab1, Tmem64, ENSMUSG00000083872, Gm11929, Gm11943, Ube2j1, 4933421O10Rik,
Gabrr2, Pm20d2, Tmem215, Gm25637, Spata31g1, Unc13b, Ca9, Hint2, ENSMUSG00000086205, ENSMUSG00000088892, ENSMUSG00000087383, Hemgn, Tmeff1, Cavin4, Gm12515, D630039A03Rik, ENSMUSG00000083834, Gm12543, Cdk5rap2, ENSMUSG00000085034, Nfib, Ifna13, Gm13273, ENSMUSG00000073809, ENSMUSG00000094498,
Gm13283, Gm12655, 0610025J13Rik, Patj, Gm12852, ENSMUSG00000081553, Gm57839, Dynlt5, Gm12709, Gm12718, Gm17662, Gm26047, ENSMUSG00000106163, Gm37253, Dhcr24, ENSMUSG00000085581, Gm17354, ENSMUSG00000088285, Trabd2b, ENSMUSG00000085323, Faah, ENSMUSG00000086890, Gm12863, Scmh1, Bmp8a,
ENSMUSG00000082062, ENSMUSG00000094403, A3galt2, Lck, Mir8119, Kpna6, Tmem39b, ENSMUSG00000086548, Gm13215, Rab42, ENSMUSG00000064949, Gm29942, Crybg2, Zpld2, Extl1, Mir6403, Gm15979, Gm13009, Kdm1a, Gm13002, Sh2d5, Pink1, ENSMUSG00000098364, Iffo2, ENSMUSG00000086159,
ENSMUSG00000095878, Padi4, Padi1, Gm29367, Fhad1, ENSMUSG00000078494, Disp3, Gm13209, Ciroz, Gm16188, Hes2, Gm13115, Mxra8, Mxra8os, Tnfrsf4, Gm25982, Gm37090, Rnf223, Cyp51, Gm43728, Gm15730, Rundc3b, Gm24666, Gm15733, Sema3a,
ENSMUSG00000106240, ENSMUSG00000106294, ENSMUSG00000106133, Gm26648, Wdr86, ENSMUSG00000088842, Dpp6, Gm43611, A230098N10Rik, ENSMUSG00000106229, Cad, Slc30a3, Dnajc5g, ENSMUSG00000107220, Plb1, ENSMUSG00000107277, Gm43693, ENSMUSG00000081618, ENSMUSG00000092275, Nkx1-1, Nat8l, 4930557J02Rik, Add1, Mir7036b, Gm42867,
Gm43791, Lrpap1, Gm43377, Gm22249, Zfp518b, ENSMUSG00000107193, Cc2d2a, Gm43685, Gm25608, ENSMUSG00000093780, ENSMUSG00000083435, Rfc1, Gm42645, Gm43793, Gm43794, ENSMUSG00000106832, Guf1, Txk, ENSMUSG00000088268, Ociad2, Rasl11b, Gm24502, Spink2, Gm34728, Gm24524,
Gm43057, Slc4a4, Alb, Fam47e, Stbd1, Shroom3, Sowahb, Fras1, ENSMUSG00000104955, Gm43145, ENSMUSG00000104545, Gm35172, Vamp9, Gm15777, Gm36793, Gm43787, ENSMUSG00000099061, Gm29464, Hfm1, 4930428O21Rik, Rnf212, Vmn2r8, Crlf2, ENSMUSG00000090963, Ulk1,
Crybb3, Gm42161, Gm43336, ENSMUSG00000065320, Mir6240, Unc119b, Gm13831, Coq5, Gm13829, Gm13832, ENSMUSG00000085708, Tbx3os1, Tbx3, ENSMUSG00000086847, Gm42657, Gm43068, Gm15842, Gm49027, Rilpl1, ENSMUSG00000104932, Gtf2ird1, Gm42882, Eif4h, Tmem270, Abhd11os,
Stx1a, Gm15701, Mir7035, Muc3a, Ache, Gm42456, ENSMUSG00000106058, Trip6, Pcolce, ENSMUSG00000106435, Azgp1, Nxpe5, Rnf216, Gm42502, Gm4871, Gm43562, ENSMUSG00000105542, Gm43625, Flt1, Gm43156, ENSMUSG00000064704, Gm43152, Gm43452, ENSMUSG00000106764, Pds5b,
Stard13, Casd1, Ppp1r9a, Gm20617, Foxp2, Gm29591, Gm26738, Gm43844, Gm42584, Tspan12, Gm30270, ENSMUSG00000096721, Aass, Cadps2, Tmem229a, Gm5302, ENSMUSG00000107127, Gm42548, Ccdc136, ENSMUSG00000092956, ENSMUSG00000104796, Spmip1, Gm43800, Gm14532, Plxna4,
ENSMUSG00000081196, ENSMUSG00000081991, Gm13860, Cald1, Gm13862, Creb3l2, Atp6v0a4, 1700025N23Rik, Trbv13-3, ENSMUSG00000076477, ENSMUSG00000076479, ENSMUSG00000103042, Trbd1, ENSMUSG00000076490, Trbj2-1, Trbj2-2, Trbd2, Or2r3, Gm44141, Mir704, Zfp786, Zfp783, Atp6v0e2, 1700026J14Rik, Gimap4,
Gimap7, Gm28053, Gimap1, ENSMUSG00000044867, Gimap3, Gm7932, ENSMUSG00000107758, ENSMUSG00000107990, ENSMUSG00000107488, ENSMUSG00000098536, ENSMUSG00000098749, ENSMUSG00000102373, Hibadh, Gm24355, Pde1c, Ccser1, Gm44261, Gm25260, Gm44208, Igkv1-135, Igkv17-127, ENSMUSG00000106187, Igkv1-88, Igkv13-82, Igkv4-81,
Igkv13-76, Igkv4-73, Gm44321, Gm1070, Gm45051, Gm26640, ENSMUSG00000107440, Gcfc2, Dqx1, Gm37092, Atp6v1b1, Zfp638, Dysf, ENSMUSG00000040078, Nat8f4, Gm7542, ENSMUSG00000084613, Gp9, Hmces, Gm26636, 4930512J16Rik, Uroc1, ENSMUSG00000093052, ENSMUSG00000097462, Lrig1,
Gm44440, Il5ra, ENSMUSG00000098674, Rpusd3, Mir7042, Ghrl, Gm44033, Gm44053, Gm17482, Rho, Zfand4, Gm44103, Gm22882, Zfp9, Tmem121b, A2m, Gm44006, Mir141, Gm29008, Gm15884, P3h3, Mir8113, 4930417O13Rik, Tuba3a, Tspan9,
ENSMUSG00000056771, Tead4, Fkbp4, Gm10069, Clec2g, BC064078, ENSMUSG00000079295, Clec9a, Clec1a, Tmem52b, Gm18688, ENSMUSG00000107565, Mansc1, Gm44238, Gm34391, ENSMUSG00000088409, Plbd1, Art4, Mgp, Rerg, Dera, Pik3c2g, Slco1a7, Recql, Golt1b,
Kcnj8, St8sia1, ENSMUSG00000107839, Gm31108, ENSMUSG00000107802, Gm44428, Gm44270, Gm21814, Cacng8, Gm9567, Gm44921, Ttyh1, Cdc42ep5, Gm44881, Gp6, Vmn1r70, Rnf225, Slc27a5, Gm24708, Gm45150, Psg22, Pglyrp1, Ppp1r37, Apoc1, Cblc,
Gm44651, Ethe1, Zfp575, Erfl, Ceacam2, ENSMUSG00000108579, ENSMUSG00000108553, Mia, Gm21983, Numbl, ENSMUSG00000084974, Ltbp4, Gm44744, Eid2, Gm44617, Zfp30, ENSMUSG00000083669, Gapdhs, Usf2, Scn1b, Scgb1b1-ps, Wtip, ENSMUSG00000078380, Chst8, Ccne1,
Pop4, Gm28453, Zfp976, Gm44539, ENSMUSG00000070606, Klk1b16, Gm45122, Mybpc2, Pold1, Mir7055, Izumo1, Fut2b, Abcc6, Tph1, Saa1, Misfa, Csrp3, Svip, Mir211, Gm44765, ENSMUSG00000093212, Tjp1, 1810008I18Rik, Lysmd4, 1700112J16Rik,
ENSMUSG00000109329, Gm45102, Pgpep1l, ENSMUSG00000109028, ENSMUSG00000108427, Gm44734, Gm44738, Gm30459, Gm44694, Gm44639, Plin1, ENSMUSG00000077059, Man2a2, Blm, Nmb, Zfp592, Gm44899, Gm44967, Alpk3, Ndufs6b, Homer2, Hdgfl3, Gm44826, Gm45174, ENSMUSG00000062235,
Gm45223, Ccdc83, Gm45176, Gm45129, Gm44590, Lrrc32, Serpinh1, Tpbgl, Or2at1, P4ha3, Gm44571, Gm37716, Gm20476, Gm45837, ENSMUSG00000073985, Gm57190, Or52b4, Or52z1, Gm24846, Or52ac1, Or52b2, Smpd1, Gvin5, Gvin4, Or10a5,
Olfml1, Or5p51, Gm45819, Tead1, ENSMUSG00000110207, Gm45615, Insc, Sox6, Plekha7, Gm45236, Acsm5, Anks4b, Gga2, Gm45847, Gm45846, Slc5a11, Gm17136, Mir7058, ENSMUSG00000082922, Gm44855, Gm23445, Zg16, Gm44759, ENSMUSG00000108531, Tgfb1i1,
Gm16044, ENSMUSG00000109137, Gm15582, Ebf3, Bnip3, Zfp941, Scgb1c1, C330022C24Rik, Pkp3, Cdhr5, Drd4, Krtap5-25, Gm49369, Igf2, Tspan32, Gm37235, Gm28821, Mir3105, Mcoln1, Rprl3, ENSMUSG00000109056, Gm45592, Lamp1, Mir1968, Grtp1,
ENSMUSG00000099338, ENSMUSG00000110530, Dkk4, Gm44620, Ido2, Adam5, Gm39147, ENSMUSG00000084543, 1700047A11Rik, ENSMUSG00000097262, Dusp26, LOC139432820, Gm26978, Gm8291, ENSMUSG00000110116, ENSMUSG00000110321, Gm35520, ENSMUSG00000081316, Gm5345, Mtus1, Fgl1, Gm45245, ENSMUSG00000110374, Vegfc, Hdnr,
ENSMUSG00000110419, Gm5740, Sh3rf1, 1700001D01Rik, Palld, Gm24580, Tll1, Msmo1, Hapln4, ENSMUSG00000109523, Crtc1, Klhl26, Iqcn, Mir7240, Aprt-ps, Ushbp1, Ccdc194, Unc13a, ENSMUSG00000088460, Eps15l1, Gm45779, Hmgxb4, ENSMUSG00000110429, Gm45406, Gm45285,
Gm45430, ENSMUSG00000090584, ENSMUSG00000074215, Klf1, Best2, Gm25506, ENSMUSG00000110386, ENSMUSG00000098439, ENSMUSG00000106513, Zfp423, Gm45643, Irx3, ENSMUSG00000046413, Gapdh-ps16, Pllp, Ccl17, Mmp15, Cfap263, ENSMUSG00000110489, Cmtm2b, ENSMUSG00000078953, Cmtm4, Ces2e, Gm24629, Nol3,
Elmo3, Plekhg4, ENSMUSG00000080021, Carmil2, Cdh3, Cdh1, Rps26-ps1, Gm38042, Tat, Aars1, Hsd17b2, Gm18709, Rnf166, Ctu2, Pabpn1l, Gm10612, Acsf3, Gm39271, Sipa1l2, ENSMUSG00000074026, Gm10722, Gm17535, Gucy1a2, Mmp7, Arhgap42,
1700019J19Rik, Izumo1r, Vstm5, Gm48142, Naalad2, Atg4d, Tmed1, Epor, Pigyl, Gm48478, Zfp810, ENSMUSG00000097701, ENSMUSG00000111771, ENSMUSG00000066771, Esam, ENSMUSG00000111708, Or8g54, Gm47229, ENSMUSG00000111504, ENSMUSG00000110992, Jhy, Gm48611, Gm48710, Pou2f3, Trim29,
Nectin1, Tmem25, Gm48702, Cd3d, Cd3e, Gm48720, Fxyd2, Gm48529, 2900052N01Rik, Zbtb16, Gm25558, Pou2af1, Arhgap20os, Exph5, Cyp1a1, Gm33053, Gm20275, B930092H01Rik, Gm47262, Gm10653, Smad6, ENSMUSG00000095892, Gm22657, Ppib, Gm23428,
Aph1c, Gm17098, Vps13c, ENSMUSG00000086399, Gm47233, Fam81a, Ccnb2, Gm24615, Zfp280d, Gm27253, Gm36948, Nedd4, Gm16551, Gm20649, Gm34005, Gsta4, Htr1b, Gm39388, Gm25125, ENSMUSG00000056031, ENSMUSG00000094263, Gm10634, Mthfsl, Minar1, Gm47410,
Tmed3, Gm29608, Mir6386, Plscr1l1, Gm37545, Plod2, B430319G15Rik, Gm47168, Gm19193, ENSMUSG00000100825, C78334, ENSMUSG00000062933, ENSMUSG00000085541, ENSMUSG00000103452, Il20rb, Pccb, Gm37953, n-R5s88, Ackr4, ENSMUSG00000099373, Col6a5, Wdr82, Gm29123, Abhd14a, Sema3f,
Bsn, Gm37247, Gm37284, ENSMUSG00000025646, Gm42638, Rtp3, Dclk3, Arpp21, Ccr4, ENSMUSG00000052724, Gm31410, D730003K21Rik, Scn11a, Ccr8, Cyp8b1, Gm39465, ENSMUSG00000111605, Gm47136, 1110059G10Rik, Kif15, Ccr1, Ccr1l1, 2010204K13Rik, Flicr, Ppp1r3f,
Foxp3, Syp, Porcn, ENSMUSG00000081461, Mir221, Chst7, Usp11, Zdhhc9, Gm22539, AW822252, Zfp449, Map7d3, ENSMUSG00000085808, Cd40lg, ENSMUSG00000083576, 1700111N16Rik, Cd99l2, Hmgb3, Fate1, Xlr4a, Xlr4b, Gm8501, Zfp92, Gm26726, Dusp9,
ENSMUSG00000065935, Mtcp1, Brcc3, Cmc4, Maged1, ENSMUSG00000081796, Eda2r, Dlg3, Gm24061, ENSMUSG00000082284, ENSMUSG00000084142, Cdx4, Uprt, Zdhhc15, Gm24622, Apool, ENSMUSG00000081972, Col4a6, Gm4995, ENSMUSG00000081187, Tspyl2, Ubqln2, Cypt3, Prdx4, Map7d2,
Ca5b, Asb11, Prps2, Arhgap6, Asmt, Uty
